negative regulation of protein processing
Gallus gallus, Gene Ontology annotations

Any process that decreases the rate, frequency or extent of protein maturation by peptide bond cleavage.

Identifier: GO:0010955
Synonyms: negative regulation of protein maturation by peptide bond cleavage
Parent terms: is a negative regulation of proteolysis; is a regulation of protein processing; is a negative regulation of protein maturation
Regulates: negatively regulates protein processing
Child terms with annotated genes: negative regulation of plasminogen activation (3)
Aspect: biological process
Evidence codes: IEA electronic annotation

Genes annotated directly (3):
- LRRK2 (leucine rich repeat kinase 2): involved in, IEA
- CHAC1 (ChaC glutathione specific gamma-glutamylcyclotransferase 1): involved in, IEA
- GAS1 (growth arrest specific 1): involved in, IEA

Further genes annotated to more specific terms (3):
CTSZ, SERPINF2, THBS1
